Organism: Homo sapiens
Source: Enrichr library Rummagene signatures
Set type: gene sets mined from supplementary tables of open-access papers
Resource: https://rummagene.com/

Labelled down (520):
MOGAT2, GCH1, CLRN3, DHODH, SAA2, DPH1, GPD1, GSTM1, PAMR1, PNISR, CBFA2T3, CDA, SKAP1, ID1, TAT, JMJD7-PLA2G4B, ALPL, LILRA2, CYP2E1, KDM8, STEAP3, CLASRP, PLXNB1, ACSL1, AFM,
PLIN4, ERRFI1, GSTM5, IGFBP3, AKR7A3, CHST4, SAA1, PGA5, AKR7L, SDS, AASS, ADH1C, AKAP17A, OGDHL, HBD, ACACB, ACADL, MME, CD209, CYP21A2, TUBE1, RND3, PDGFRA, DNAJC12, CYP3A43,
KCNK5, CCNL1, MYO7A, SATB1, GSTZ1, FXYD1, MFAP4, TSLP, MUC3A, HSD11B1, KRT13, CLTRN, GYS2, PBLD, MT-CO2, GBP7, DTX4, SLC28A1, ADGRA3, HGFAC, ACAD11, NFKBIZ, FCN1, ENO3, LILRB5,
LILRB1, TCIM, CD1D, CCBE1, APOF, GRAMD1C, BGN, ECHDC2, BCL6, TMEM25, LILRA3, DUSP1, SRD5A2, CYP2D7, MT-ATP6, RIC3, KCNN2, NR1I2, ABCA8, ANGPTL6, HAPLN4, ARGLU1, APOA4, PLSCR4, ADAMTS2,
XAF1, ZFP36, LILRA6, PPP1R3C, CYP2B6, AZGP1, AMDHD1, CYP2A7, ABCC9, HK3, OIT3, FAM151A, LYVE1, SPTBN2, PGA4, ASPDH, STAB2, MZF1, ADAT2, KBTBD11, NGFR, CAPN3, FGB, NPC1L1, C6,
MARCO, EPHX2, SLAIN1, TTC36, DEFA5, AGAP1, DNHD1, PTPRS, KAZN, PCK1, CCL21, PLIN5, SYT9, DOCK5, LCAT, MUC3B, PRSS1, MTHFD2L, UROC1, CCN1, VXN, CD5L, IL4R, SLC10A1, HHIP,
CIDEB, SULT1E1, SORL1, SOCS3, COLEC11, SYT7, AQP3, COX6A2, HAND2, SERPINE1, CBS, ACAP3, MST1L, IL33R, TMEM45A, TDO2, CXCL2, TRPV4, HOOK2, ACCS, CSF3R, CCDC198, CDK11B, RSRP1, SLC39A5,
TAF1C, SLC39A14, ADH4, HSD17B13, CRHBP, DTX1, CHRD, CRP, TRPM8, CNTN3, SLC6A13, FGL1, PGA3, ADAMTSL2, TGM2, CITED2, SULT1A1, PEMT, GREM2, ETFDH, HPR, CYP1A1, FNBP4, IP6K3, GABBR1,
PHYHD1, HAMP, HOGA1, C1R, LENG8, MFAP3L, MAN1C1, ADH1B, NAT2, ADRA1B, B3GAT1, PPP1R3B, FCGR2A, LHX2, CYP2A6, LCN12, ASPG, SLCO1B7, KMO, PODN, SMIM24, DCN, EGR1, CYP4A22, MT2A,
AKR1D1, SLC11A1, YJEFN3, NAT1, TBX15, ZC3H13, SLC17A9, GSTT2B, GNAO1, LRG1, CLDN10, ADH1A, GSTM2, SLCO1B3, MATCAP1, PAN2, ADAMTS1, GNMT, ALDH8A1, RCAN1, IDO2, CXCL1, OXT, LIPG, JCHAIN,
PRELP, PNN, LPIN3, AKAP17BP, GLS2, FOSB, WDR72, LSMEM1, ADRA1A, ARHGAP10, GLYAT, HPX, GDF2, PLA2G2A, TMEM184A, ABCA9, RIPOR3, LTB4R, NR4A1, PALM3, UNC13D, SERPINA3, FAM180A, CYP4A11, C9,
CYP2C18, SFRP5, TNS2, ANXA10, ACOT12, ATOH8, MT-ND1, TENM1, MT-ATP8, LY6G5B, SRPX, MT-ND2, BCO2, N4BP2L1, LILRA4, EXOC3L4, SULT1A2, CACNB2, HBB, DDX3Y, RETREG1, THRSP, CENATAC, ACSM5, HP,
CDHR2, SLC25A37, RUFY3, IL1RAP, PTGIS, RDH16, HGF, BCHE, NEU4, SEC14L4, PNPLA7, EBF4, BMPER, LY6E, SLC22A1, CXCL3, CCNL2, CHRNA4, PRSS2, CPEB3, SIK1, ESR1, ANK3, RSPO3, CCL15,
AUTS2, FCN2, MBL2, UBAP1L, HBA1, SEC31B, LRCOL1, SPRR3, G0S2, ATF5, MT-ND4, CYP8B1, NTF3, SLC25A27, SAMD5, SLCO1B1, GPM6A, DNASE1L3, MST1, SULT1B1, PABPC1L, OAT, CDK11A, CYP26A1, AADAT,
FHIP2B, CXCL14, AKR7A2, CSRNP1, INMT, PLIN1, MT-ND4L, MFSD2A, IFITM10, PTH1R, DBH, TMEM82, CPED1, CPT1B, EVL, KRTCAP3, ECM1, TPRG1, ACADS, NPY1R, ADGRG7, STEAP4, PROZ, CYP2D6, SRRM2,
IGF1, FITM1, CFP, PILRB, PGGHG, CNDP1, PRSS3P2, EFHD1, CLEC1B, ORM2, VEGFA, TPPP2, ACSM3, SULT1A3, FOS, S100A9, GHR, HBA2, MAT1A, ACADVL, SRSF11, RASD1, RASGEF1B, BBOX1, WDR27,
SLC13A5, SAA4, LILRA1, PLAC8, FCGR2B, NKTR, CXCL12, PLA2G4B, EPOR, AVPR1A, MAPK8IP3, CLDN2, ABLIM3, SLC25A18, S100A8, IGF2, FAM193B, ADRA2B, MT-ND5, CNTFR, RNF152, NDRG2, GCKR, MUC6, ALKAL2,
USP9Y, APOA5, GASK1A, DPT, PRSS53, SLC7A2, IGFALS, CES4A, ENGASE, STARD5, FANCC, PLCH2, CACNA1H, FAM229A, MLXIPL, SULT1A4, HPGD, CAMK2B, MT-ND3, OLFML3, F9, SPART, C1QTNF1, PRSS3, GSTT2,
ARMH1, COLEC10, ORM1, VIPR1, CFHR3, PZP, FBP1, MRC1, NEIL1, CYP2A13, CLEC4G, FAM13A, NAMPT, FPR1, LIFR, C8A, TNFSF14, MCC, HAL, CSAD, IGSF9, C7, ADAMTS13, TRIM66, NNMT,
KCND3, REC8, CYP39A1, CYP2C9, CYP21A1P, GADD45B, FNDC4, MYOM2, FCGR2C, HAO2, GBP4, CES3, MT-CYB, GGT5, CCL19, AMN, PRSS8, FAM163B, MAMDC4, ADCY1, CFHR4, AGER, CYP3A5, ATF3, AGXT2,
GCGR, CCDC196, MPPED1, CYP1A2, VNN1, FYB2, LILRB2, DES, NRG1, SLC3A1, CCL23, COL27A1, BCL3, SLC25A47, MYO18A, SHFL, PHYKPL, MT1X, EPO, CYP2C19

Set: PMC8763978-Table2.xlsx-Down-related genes-List Of Genes Down-Regulated In HCC Samples
Study: PMC8763978
